Organism: Mus musculus
Source: Enrichr library ESCAPE
Set type: gene sets from embryonic stem cell studies: binding targets, perturbation responses, interactions and screen hits
Resource: http://www.maayanlab.net/ESCAPE/

Up-regulated or higher (216):
Eif5, Brf1, Med23, Vstm2l, Ercc6l2, Mia2, Pde4dip, Ehd1, Zfp763, Vps53, Sohlh1, LOC212390, Ldhc, Rin2, Os9, BC025833, Rab39a, LOC625360, Diras1, Hormad2, Stx1a, Syt4, Galnt1, Sh3rf1, Lxn,
Daglb, Fblim1, Vgf, Rad9b, Cplx1, Tmem92, Rgs17, BC026590, Clec16a, Nrip3, Ap3d1, AU024582, Sez6, Gphn, Gpatch2, Rell2, Pclo, Gabrd, Coxfa4l3, Mad1l1, Brms1l, Txlng, Pign, Slc23a3, AI429613,
Trak2, Letmd1, Brwd1, Manba, Egr1, Appl1, Ldah, Col6a1, Tgfb1i1, Slc12a2, Rgs7, Ckmt1, Pgap6, Zw10, Crmp1, BC033596, Syp, Sulf1, Zfp459, Ube3c, Phf11d, Dnajb12, Dgat2, Pdk1, Cdc23,
Extl2, Sgcb, Grip1, Mgll, Rassf5, Acsl6, Ccnc, Itpr1, Phf7, ELA2, Syn1, Celsr3, Ddah1, Kat6b, Tmem198, Smpd3, Adcy2, Ptprk, Nudt10, Hsd17b7, Mtmr12, Ddx25, Zbtb22, Ogt, Scg5,
Rhox5, Pus3, Sirt1, Bex2, Dpysl4, Fgd2, Zscan20, Nlrp4c, Nsf, AI593442, Thsd1, Ppp3r1, Chga, Zmpste24, Lifr, Dusp6, Fgfbp1, Cbarp, Cnot7, Bckdk, Mnmip1, Armc8, BC061212, Frat1, Bpnt1,
OTTMUSG00000010537, Foxa3, Exoc3l, Dgcr8, Ermard, Epc1, Tab3, Ublcp1, Noa1, Rbm15, Tlk2, Ttpal, Lancl2, Ppp1r26, AU019823, Zfp108, Cert1, Esrp1, Stx5a, Nabp2, Prickle1, Mapk8ip1, Tbc1d25, Ppm1e, Mast2,
Snca, Mlkl, Pts, Map2, Pi4kb, Slc25a20, Hr, 6030443O07RIK, Tmem125, Ankrd6, Ttc8, Nprl3, KNS2, Cdk5r1, Mcoln3, Prex2, Dctd, Aif1l, Phospho2, Stk4, Ccl3, Rnf41, AU040320, Mapk8ip2, Inpp5f,
Tulp4, BC058638, AU067744, Nptx2, Cyb5rl, Rps6ka5, Cpsf6, Ctdsp1, Pramel39-ps, Gprin1, Ric3, Septin10, Ncstn, Rundc3a, BC003236, Zswim4, Rims2, Gpx2, Pes1, Traf6, Map3k11, Hmgn3, Lrp11, Ccdc127, Slc5a4b,
Nxpe4, Ankrd13b, Ipo13, Galnt9, Rhbdd2, Isl1, ACTL6, Gabrb3, Ccdc159, Tmprss13, Dolk, Ap1m2, Rasgef1c, Fubp3, Gdap1l1, Lpar6

Down-regulated or lower (140):
2310047C17RIK 4933402J07Rik Abhd14b Adamts1 Adcy6 Adss1 Ahnak Aire Ankrd55 Anp32a Atl2 Atp1b2 Atp6v1g2 BC030476 Bcat2 Bhlha15 Bmf C230071H18RIK Camk2n1 Camkk1 Capn8 Ccdc68 Cd68 Cdhr1 Cdkn1c
Cisd1 Clec3b Cobl Cort Cox6b2 Ddit3 Ddit4 Dop1b Dpep3 Dpm3 Eno2 Erdr1x Fam114a1 Fam162a Fam25a Fas Fbxo28 Fcer1g Fgf4 Fgf8 Fip1l1 Fuca1 Gba1 Gdf15 Git2
Gm2a Gng13 Gnmt Grin1 Gsx2 Gzmm H1f1 H2-Ab1 H2bc14 H2bc15 H3c1 H3c14 H4c14 Hcar1 Hdlbp Hnrnpr Hsd17b8 Hsf4 Ifi30 Igfbp4 Igsf9b Ikzf1 Il23a Kctd4 Klk1b22
Klk1b27 Krt19 Krt8 Krtap13 Lancl3 Tbx1 Lpl Lrrfip1 Ltbp3 Mdk Mid1 Mocos Mpp3 Ncapd2 Nes Neu1 Arc Hrg Nupr1 Nxph4 Olfm5 Or10a3 Or51q1 Or5b117 Or8b39
Pcolce Phox2a Pitx2 Pnpla1 Prtn3 Rbfox1 Rfx7 Rgcc Rnf128 Rras S100a13 Scd1 Scx Sdf4 Sfrp1 Shmt2 Skor1 Slc17a7 Slc35a5 Slc3a2 Slco4a1 Snora65 Spsb1 STRA13 Sult6b2
Sv2a Syngr1 Thap3 Tia1 Tpd52l1 Trappc8 Tuba3a Tubb2b Usf2 Usp11 Vps37d Ybx2 Zfp14 Zfp568 Zmynd10

Gene set: REST-21632747
Study: PMID:21632747
